Organism: Homo sapiens
Source: Enrichr library DisGeNET
Set type: genes associated with a disease
Resource: https://www.disgenet.org

Genes (35):
SPZ1, MKI67, TP53, IL1A, DEFB4B, IL1B, IL1RN, GZMB, PRF1, KRAS, CXCR3, TRBV20OR9-2, FSCN1, MIR155HG, MGMT, MMRN1, CXCL10, CCN2, CDKN2A, PRSS55, DEFB4A, S100A7, THBS1, CADM1, MMP9,
PCNA, TNF, FLG, ECM1, SMAD3, RASSF2, ARHGEF1, CRISP2, MIB1, CCND1

Set: Lichen Sclerosus et Atrophicus
